Organism: Homo sapiens
Source: Rat Genome Database disease ontology annotations
Evidence codes: IAGP association of genotype and phenotype; ISS sequence or structural similarity

Genes annotated directly (2):
- DHDDS (dehydrodolichyl diphosphate synthase subunit): IAGP from ClinVar; IAGP from OMIM; IAGP from ClinVar PMID:16199547; 7 more
- SLC34A3 (solute carrier family 34 member 3): IAGP from ClinVar PMID:25741868

Disease: retinitis pigmentosa 59
A retinitis pigmentosa that has material basis in mutation in the DHDDS gene on chromosome 1p36.11.
Identifier: DOID:0110352
Synonyms: retinitis pigmentosa type 59; RP59
Parent terms: is a autosomal recessive disease; is a retinitis pigmentosa
